Phenotype: Abnormal medulla oblongata morphology
Species: Homo sapiens
Database: Human Phenotype Ontology gene annotations
Description: An abnormality of the medulla oblongata, the lower half of the brainstem.
Identifier: HP:0011441
Synonyms: Abnormality of the medulla oblongata; Abnormality of the myencephalon
Parent terms: is a Abnormal brainstem morphology; is a Abnormal hindbrain morphology

Genes with this phenotype in their diseases (3):
- FXN (frataxin): Friedreich ataxia 2 (OMIM:601992)
- GALC (galactosylceramidase): Adult Krabbe disease (ORPHA:206448, occasional)
- GFAP (glial fibrillary acidic protein): Alexander disease type II (ORPHA:363722, very frequent)
